# small fiber neuropathy

Organism: Mus musculus
Source: Alliance of Genome Resources disease annotations
Evidence codes: IEA electronic annotation

A neuropathy that solely or predominantly affects small myelinated A-delta (Aδ) fibers and unmyelinated C fibers resulting in sensory changes, autonomic dysfunction, or both. Common symptoms include burning, sharp and/or deep pain, allodynia, hyperalgesia, thermal and pinprick hypoesthesia, dry mouth, dry eyes, constipation, bladder incontinence, orthostatic dizziness, sexual dysfunction, red or white skin discoloration, or trouble sweating.

Associated genes (1):
- H2-Ab1 (histocompatibility 2, class II antigen A, beta 1): implicated via orthology, IEA based on HLA-DQB1 (Hsa)

Identifier: DOID:0070701
Synonyms: SFN; small fiber neuropathies; Small Fibre Neuropathies; Small Fibre Neuropathy; small nerve fiber neuropathy
Parent terms: is a neuropathy
